Organism: Homo sapiens
Source: Harmonizome dataset GO Biological Process Annotations
Set type: biological process
Association: gene-biological process associations from curated gene annotations
Measurement: association by literature curation

Genes (24):
TACR2, GPER1, ADRA2B, ADRA1A, MYOCD, NMU, EDN2, OXTR, SPHK1, TACR1, ADA, TBXA2R, TACR3, NPY2R, EDN1, SRF, OXT, F2R, ITGA2, CHRM3, LCK, PROK2, NPNT, PTGS2

Set: positive regulation of smooth muscle contraction
Any process that activates or increases the frequency, rate or extent of smooth muscle contraction. (Gene Ontology, GO_0045987)
Link: http://amigo.geneontology.org/amigo/term/GO:0045987
